Organism: Homo sapiens
Source: Harmonizome dataset HMDB Metabolites of Enzymes
Set type: metabolite
Association: protein-metabolite associations by manual literature curation
Measurement: association by literature curation

Genes (34):
APOA1, APOA4, APOA5, APOB, APOC3, APOE, CD36, CEL, CES1, CETP, CPT1A, CPT1B, CPT2, DGAT1, DGAT2, LIPA, LIPC, LIPE, LIPF, LIPG, LPL, MGLL, MOGAT1, MOGAT2, MOGAT3,
MTTP, P4HB, PLB1, PNLIP, PNLIPRP1, PNLIPRP2, PNPLA3, PNPLA4, SLC27A1

Gene list: TG(20:4(5Z,8Z,11Z,14Z)/22:6(4Z,7Z,10Z,13Z,16Z,19Z)/22:5(7Z,10Z,13Z,16Z,19Z))
Link: http://www.hmdb.ca/metabolites/HMDB54328
